# Hypermethioninemia

Organism: Homo sapiens
Source: SMPDB, Enrichment Map gene sets

Genes (16):
MTHFR, CTH, MSRB3, MSRB2, BHMT, SRM, DNMT1, AMD1, CHDH, MARS1, SHMT1, MAT2B, MAT2A, MTAP, IL4I1, CBS

Identifier: SMP0000341
